Organism: Homo sapiens
Source: miEAA, MNDR precursor

microRNAs (2):
- hsa-mir-33a
- hsa-mir-15b

microRNA set: Encephalitis japanese
